Organism: Candida albicans SC5314
Source: Gene Ontology annotations
Aspect: molecular function
Evidence codes: IBA biological aspect of ancestor; ISS sequence or structural similarity

Genes annotated directly (1):
- CPY1: enables, ISS PMID:1427093

Genes annotated directly: enables, IBA (5):
CAALFM_C104700CA, CAALFM_C400070CA, CAALFM_C401830CA, CAALFM_C403050CA, VPS70

Further genes annotated to more specific terms (5):
CAALFM_C208620WA, ECM14, KEX1, PRC2, PRC3

GO term: carboxypeptidase activity
Catalysis of the hydrolysis of a single C-terminal amino acid residue from a polypeptide chain.
Identifier: GO:0004180
Parent terms: is a exopeptidase activity
Child terms with annotated genes: metallocarboxypeptidase activity (3); serine-type carboxypeptidase activity (4); cysteine-type carboxypeptidase activity (1)
